Fibrobacter succinogenes subsp. succinogenes S85: curated Gene Ontology annotations
Source: UniProt-GOA
Evidence codes: IMP mutant phenotype; IPI physical interaction

sequence-specific DNA binding (molecular function, GO:0043565)
- lexA (LexA repressor): enables, IPI with RefSeq:NC_013410.1 PMID:15528664; enables, IMP PMID:15528664

protein-DNA complex (cellular component, GO:0032993)
- lexA: part of, IPI with RefSeq:NC_013410.1 PMID:15528664; part of, IMP PMID:15528664
